mannan endo-1,6-alpha-mannosidase activity
Gallus gallus, Gene Ontology annotations

Catalysis of the random hydrolysis of (1->6)-alpha-D-mannosidic linkages in unbranched (1->6)-mannans.

Identifier: GO:0008496
Synonyms: endo-alpha-D-mannosidase activity
Parent terms: is a alpha-mannosidase activity
Aspect: molecular function
Evidence codes: IEA electronic annotation

Genes annotated directly (1):
- MAN2B2 (mannosidase alpha class 2B member 2): enables, IEA
